pmm1
Homo sapiens, Harmonizome dataset GeneRIF Biological Term Annotations

phosphomannomutase 1. Phosphomannomutase catalyzes the conversion between D-mannose 6-phosphate and D-mannose 1-phosphate which is a substrate for GDP-mannose synthesis. GDP-mannose is used for synthesis of dolichol-phosphate-mannose, which is essential for N-linked glycosylation and thus the secretion of several glycoproteins as well as for the synthesis of glycosyl-phosphatidyl-inositol (GPI) anchored proteins. [provided by RefSeq, Jul 2008] (NCBI Entrez Gene Database, 5372)

Set type: biological term
Association: gene-biological term associations from literature-supported statements describing functions of genes
Measurement: association by literature curation

Genes (2):
- PMM1 (phosphomannomutase 1)
- GUSB (glucuronidase beta)
